sensillum
Homo sapiens, Harmonizome dataset TISSUES Text-mining Tissue Protein Expression Evidence Scores

A simple epithelial sense organ of an invertebrate (as an insect) usually in the form of a spine, plate, rod, cone, or peg that is composed of one or a few cells with a nerve connection. (BRENDA Tissue and Enzyme Source Ontology, BTO_0001237)

Set type: tissue
Association: protein-tissue associations from automated text-mining of biomedical literature
Measurement: association by text-mining

Genes (234):
NOTUM, NOTCH1, FSCN1, LGALS4, SH3KBP1, APOL3, ALPP, NUMB, MRPS33, APOL2, RPL14, AHRR, WRNIP1, FKBP14, ENY2, USP9X, COLQ, TRIM15, TRIM10, MKS1, SH3GL2, B9D2, TRIM26, NPHP4, RPS21,
PRPF40B, FSCN3, SHKBP1, FSCN2, B9D1, ARIH2, PELO, UNC50, IGLV3-19, TAF6, AOX1, NBPF10, NPHP1, CC2D2A, DNAH14, DNAH12, PIK3C2G, ST7, SRP54, RPS13, MOB2, DNAH5, SARS1, FBXO17, RPL9,
FZD6, PNMA2, CD2AP, DR1, PDCD6IP, RBBP7, CBL, KIF22, DNAH9, LIMA1, CHMP4B, RPL8, CAPS, PIK3C2B, DYNC1H1, SOX15, PNMA1, F2, HSPA4, FTL, ASIC2, FTH1, DDC, DTL, MNX1,
DBF4, TEX101, MECOM, RHEB, KIFBP, SCARB2, KLF10, VPS35, REG1B, KIF17, UBQLN1, CYP4A22, CHDH, SARDH, SLC29A3, KIF4A, CD36, SSH1, ENTPD2, RBM4, NUF2, NXF1, WDR1, EIF1, TOR1A,
THUMPD1, U2AF2, RPS2, MYO7A, VILL, FOXN1, PRSS58, TTL, SCARB1, TOMM20, SKAP2, SCNN1D, NUTF2, FLNA, SYNJ1, RPS3, PLCH2, SRPX2, LEFTY1, HNRNPL, DYNLL1, RPS14, EML1, ARPP21, NPAS4,
SPTLC2, INCENP, INVS, HIP1, AARS1, ELAVL4, RPL5, TMOD4, RALGDS, MGAM, GFER, SOCS5, MIR183, PFN4, STIM2, SPX, ROBO4, RAP2B, RAB1B, SAR1A, SH2D3A, ARF3, DHRS2, SGO1, ANK1,
YARS1, YWHAQ, FBL, COA8, STK38, CYP4A11, HSP90AA1, ELAVL2, ATXN2, EGFR, PFN2, TRPA1, FICD, PFN1, SIAH1, PARVA, BHLHE22, CASQ1, KRT75, CASQ2, PIK3C3, SRC, VWF, APOC1, F3,
MAPT, SPPL2C, DNAJC5, GSTA2, LST1, GSTA1, VANGL2, FBLL1, CLTC, CNTNAP1, GLB1, RAE1, LOXL2, SETD2, AGR2, EBAG9, YWHAE, HSPB8, IMPA1, MAGEA4, SYCN, RCAN1, NEXN, SCD, RBSN,
TSG101, RHOA, PCDH11Y, CACNA1A, CFI, DHODH, PIK3CB, PCDH11X, NPC2, ANKRD11, AGA, HNRNPDL, HPGDS, EXTL3, PAX9, GABBR1, TCF12, NMS, WNT7B, GSTA3, GSTA4, LIG1, BMP4, HNRNPC, KLK11,
PTK2B, TSC1, SGPL1, SPAG9, REST, ARNT, DAND5, DDX19B, GPX2
